microRNA set: NatC complex (GO:0031417)
Species: Mus musculus
Database: miEAA, GO Annotations indirect mature

microRNAs (1):
mmu-miR-7b-5p
